Compound: gabexate
Species: Homo sapiens
Database: DSigDB
Evidence: text mining of abstracts

Genes named with it (2):
- F2RL1 (F2R like trypsin receptor 1): PMID 20198321, 24131465, 24131465, 23249992, 21689210, 19766246
- F9 (coagulation factor IX): PMID 24574945, 22204993, 24767325, 20649759, 20594263
